# pyrimidine ribonucleoside monophosphate metabolic process

Organism: Gallus gallus
Source: Gene Ontology annotations
Aspect: biological process
Evidence codes: IEA electronic annotation

The chemical reactions and pathways involving pyrimidine ribonucleoside monophosphate, a compound consisting of a pyrimidine base linked to a ribose sugar esterified with phosphate on the sugar.

Genes annotated directly (1):
- CDA (cytidine deaminase): involved in, IEA

Further genes annotated to more specific terms (12):
UPP2 UPB1 NT5M UCK1 UCK2 CAD NT5C3A LOC776992 UMPS UCKL1 UPP1 DPYD

Identifier: GO:0009173
Synonyms: pyrimidine ribonucleoside monophosphate metabolism
Parent terms: is a pyrimidine nucleoside monophosphate metabolic process
Child terms with annotated genes: pyrimidine ribonucleoside monophosphate biosynthetic process (8); pyrimidine ribonucleoside monophosphate catabolic process (7); CMP metabolic process (9); TMP metabolic process (2); UMP metabolic process (12)
